Organism: Rattus norvegicus
Source: Rat Genome Database disease ontology annotations
Evidence codes: ISO sequence orthology

Genes annotated directly (3):
- Mmp1 (matrix metallopeptidase 1): ISO PMID:16164636
- Mmp2 (matrix metallopeptidase 2): ISO PMID:16164636
- Mmp3 (matrix metallopeptidase 3): ISO PMID:16164636

Disease: immunoglobulin light chain amyloidosis
An amyloidosis that is characterized by misfolded and aggregated amyloidogenic immunoglobulin light chains produced by marrow clonal plasma cells.
Identifier: DOID:0080933
Synonyms: AL amyloidosis; light chain amyloidosis; Primary AL amyloidosis; primary amyloid; Primary Amyloidosis; Primary systemic AL amyloidosis
Parent terms: is a heart disease; is a liver disease; is a kidney disease; is a inherited metabolic disorder; is a amyloidoma; is a amyloidosis
